# GMEB1 (glucocorticoid modulatory element binding protein 1)

Organism: Homo sapiens
Source: ChEA3 tissue library, brain
Content: genes co-expressed with the factor in samples of this tissue

Co-expressed genes (300):
OR2M3, MYLKP1, RPS3AP50, ZNF286B, AC133644.3, BTBD18, TRPC1, RANBP10, ZNF793, KRT75, PDE6A, TRIM31, SPANXN1, TCF23, IKZF3, M1AP, LSM12, FKBP7, GSG1, MR1, SULT2A1, KLHL28, CABP4, RBM4, KCNRG,
CNOT9, RC3H1, GSDMA, NAV1, NIBAN3, CCL28, SMPD4P1, ANKRD30BP2, RP11-485M7.1, TLCD2, RP11-286N22.8, SPN, CTCFL, RP11-307A17.2, PLCL2, AKAP13, ANKLE1, CRX, LRRC57, TTC39C, ZFP14, IDO2, GJC1, MZB1, THRAP3,
YWHAQP5, XKR5, RP11-153M7.3, KCNK6, KIR3DX1, RP11-455G16.1, ARHGAP15, FCRL2, SLITRK6, CATSPERB, PARP15, TNFRSF9, HEATR4, ZNF286A, GGT6, PSMB5, NIPAL1, TNFAIP8, TAF8, ZNF665, GTSF1, ZNF99, RDH16, SACK1F, ZNF554,
SGPL1, LILRA2, LY9, ERVMER34-1, LRRC74B, GTF2IP7, TSPAN10, CLEC17A, CYP27C1, C5AR2, MTF2, SCIN, SIM1, HSD17B2, DCAF13, TMEM45B, NME6, MORN3, CKS2, PRRG4, RP5-1000K24.2, HCAR1, RND3, GALR1, TOR1AIP2,
PDE3B, AMD1P4, CYSLTR2, WDR62, RP11-369K16.1, CIROZ, EYA3, CTD-3035D6.1, MMS22L, C12orf60, DNAJB7, ZNF969P, AP1S3, MDS2, CYP4F8, RP11-15G8.1, DHODH, RP11-646I6.3, AL049794.1, ARHGEF39, TMEM236, LINC00680, POGLUT1, TOB1, TRIM72,
H3P6, ZNF101P2, EFCAB3, DRC12, PIF1, KLRD1, STMND1, LDLRAD1, PINLYP, ANKRD10, TNRC6B, TRIM73, MEFV, RP11-749H20.3, FAM221A, TPTE2P2, C4BPB, RPL17P50, EPPIN, CA5A, SKA1, ADGRE2, SPATA6L, GADL1, AFG2A,
CFAP107, CCNB2, SLC5A1, ZC3H11D, DELEC1, OCLN, SENP3-EIF4A1, TMEM209, RPN2, H2AZ1, IL12RB1, RP11-805L22.2, PKD1L2, LA16C-431H6.6, FBXO48, PRSS27, STX17, HMGB2, NXNL2, TET1, TMEM105, ZNF70, ZC3H12D, DFFA, ZNF891,
TRIM38, CNKSR3, MTPAP, C4orf36, SRSF10, PIGR, ACTR3C, TRMT10B, CYB5R5, LINC02898, RP11-10O17.1, RNFT2, SAG, RP1-76C18.1, HMGXB4, HELLS, FANCD2, AL354828.1, IYD, MIER1, NECTIN4, F2RL3, RRN3P1, SLC34A2, NCMAP,
LLPH, VAV1, AC009967.3, RP4-635E18.9, PCLAF, KLHL6, LYL1, INSL6, AC008072.1, SYNPO2L, SYNE2, NUGGC, NOX5, MAPK1IP1L, CIAPIN1, COA3, CFAP69, ZNF426, USHBP1, RP1-217P22.2, PPP6R3, PMCHL1, AIMP2, STMN1, SNX29P2,
MPHOSPH9, CERKL, TRA2A, MOGAT3, GUSBP3, C1orf167, MLLT10, GDNF, PTBP2, NRF1, GIPR, RP1-27O5.3, LCOR, C6orf132, AKR1B15, TSLIG3C, PRELID2, NDC80, RP11-408E5.6, HYAL4, LCLAT1, SLFN12L, TMEM170A, MAP1B, UBE2T,
ESCO2, AGO3, TMEM154, NUP43, KCNA7, GFI1B, NFRKB, EXOSC8, HMGN2, AC156455.2, SLC7A9, IZUMO1, DOCK8-AS1, ZNF738, EAPP, ATP6V0D2, AC011380.8, ANKS4B, ARID2, SFXN2, SLC52A1, RASGRP4, RP11-294O2.1, CA6, ZNF486,
NASP, GUSBP2, NUDT19, ZNG1F, SMARCE1, PTGIR, PHACTR4, MDM4, CNR2, C3orf62, RP11-619A10.1, AL365202.1, CTC-523E23.9, RPS29P2, MLKL, ORC6, ZNF716, H3-3B, SLC22A25, FCAR, UBR1, SPC24, RP11-124L9.1, CASP3, KNSTRN
